Organism: Homo sapiens
Source: RegNetwork

Targets (2):
- NEDD8 (NEDD8 ubiquitin like modifier)
- HTT (huntingtin)

Regulator: UBE2K (ubiquitin conjugating enzyme E2 K)
